Organism: Mus musculus
Source: Gene Ontology annotations
Aspect: molecular function
Evidence codes: IBA biological aspect of ancestor; IEA electronic annotation; ISO sequence orthology; ISS sequence or structural similarity

Genes annotated directly (5):
- Rad54l (RAD54 like (S. cerevisiae)): enables, ISS; IEA; ISO
- Smarca1 (SNF2 related chromatin remodeling ATPase 1): enables, ISS; ISO
- Smarcal1 (SNF2 related chromatin remodeling ATPase like 1): enables, ISS; IBA; IEA; ISO
- Trp53 (transformation related protein 53): enables, ISS; IEA; ISO
- Zranb3 (zinc finger, RAN-binding domain containing 3): enables, ISS; IBA; IEA; ISO

GO term: ATP-dependent DNA/DNA annealing activity
An ATP-dependent activity that facilitates the formation of a complementary double-stranded DNA molecule.
Identifier: GO:0036310
Synonyms: nucleoside-triphosphatase activity involved in DNA annealing
Parent terms: is a ATP-dependent activity, acting on DNA; is a DNA/DNA annealing activity
